# Human papillomavirus type 45 early protein (gene: E6)

Organism: Homo sapiens
Source: Enrichr library Virus-Host PPI P-HIPSTer 2020
Set type: human proteins that interact, or are predicted to interact, with a virus or viral protein
Resource: http://phipster.org/

Genes (19):
- YWHAZ (tyrosine 3-monooxygenase/tryptophan 5-monooxygenase activation protein zeta)
- YWHAB (tyrosine 3-monooxygenase/tryptophan 5-monooxygenase activation protein beta)
- VCAM1 (vascular cell adhesion molecule 1)
- YWHAG (tyrosine 3-monooxygenase/tryptophan 5-monooxygenase activation protein gamma)
- ARHGEF4 (Rho guanine nucleotide exchange factor 4)
- YWHAE (tyrosine 3-monooxygenase/tryptophan 5-monooxygenase activation protein epsilon)
- SRC (SRC proto-oncogene, non-receptor tyrosine kinase)
- YWHAH (tyrosine 3-monooxygenase/tryptophan 5-monooxygenase activation protein eta)
- YWHAQ (tyrosine 3-monooxygenase/tryptophan 5-monooxygenase activation protein theta)
- STAT3 (signal transducer and activator of transcription 3)
- FN1 (fibronectin 1)
- B2M (beta-2-microglobulin)
- BAG3 (BAG cochaperone 3)
- ARRB2 (arrestin beta 2)
- STAT1 (signal transducer and activator of transcription 1)
- ESR1 (estrogen receptor 1)
- GRB2 (growth factor receptor bound protein 2)
- SFN (stratifin)
- ELAVL1 (ELAV like RNA binding protein 1)
